Organism: Mus musculus
Source: MSigDB 2026.2.Mm, Mammalian Phenotype Ontology

Members (33):
- Akap9 (A kinase anchor protein 9)
- Arl4d (ADP-ribosylation factor-like 4D)
- Asxl1 (ASXL transcriptional regulator 1)
- Bmp7 (bone morphogenetic protein 7)
- Brdt (bromodomain, testis-specific)
- Chd7 (chromodomain helicase DNA binding protein 7)
- Dll1 (delta like canonical Notch ligand 1)
- Dscc1 (DNA replication and sister chromatid cohesion 1)
- Dusp4 (dual specificity phosphatase 4)
- Efna1 (ephrin A1)
- Fgfr1 (fibroblast growth factor receptor 1)
- Fst (follistatin)
- Gsk3a (glycogen synthase kinase 3 alpha)
- Hotair (HOX transcript antisense RNA (non-protein coding))
- Hoxd11 (homeobox D11)
- Kat2a (K(lysine) acetyltransferase 2A)
- Kmt5b (lysine methyltransferase 5B)
- Lasp1 (LIM and SH3 protein 1)
- Mta1 (metastasis associated 1)
- Noto (notochord homeobox)
- Nrarp (Notch-regulated ankyrin repeat protein)
- Phf20 (PHD finger protein 20)
- Pik3cb (phosphatidylinositol-4,5-bisphosphate 3-kinase catalytic subunit beta)
- Polr1e (polymerase (RNA) I polypeptide E)
- Ppp5c (protein phosphatase 5, catalytic subunit)
- Psip1 (PC4 and SFRS1 interacting protein 1)
- Sf3b4 (splicing factor 3b, subunit 4)
- Sgo1 (shugoshin 1)
- Spns2 (SPNS lysolipid transporter 2, sphingosine-1-phosphate)
- Stx8 (syntaxin 8)
- Usp42 (ubiquitin specific peptidase 42)
- Wbp11 (WW domain binding protein 11)
- Wnt3a (WNT family member 3A)

Set: MP_DECREASED_LUMBAR_VERTEBRAE_NUMBER
reduced number of the six bony segments of the spine located anterior to the sacral vertebrae and posterior to the thoracic vertebrae
Exact source: MP:0004647
